KEGG_VIBRIO_CHOLERAE_INFECTION
Homo sapiens, MSigDB 2026.2.Hs, KEGG legacy pathways

Vibrio cholerae infection. Cholera toxin (CTX) is one of the main virulence factors of Vibrio cholerae. Once secreted, CTX B-chain (CTXB) binds to ganglioside GM1 on the surface of the host's cells. After binding takes place, the entire CTX complex is carried from plasma membrane (PM) to endoplasmic reticulum (ER). In the ER, the A-chain (CTXA) is recognized by protein disulfide isomerase (PDI), unfolded, and delivered to the membrane where the membrane-associated ER-oxidase, Ero1, oxidizes PDI to release the CTXA into the protein-conducting channel, Sec61. CTXA is then retro-translocated to the cytosol and induces water and electrolyte secretion by increasing cAMP levels via adenylate cyclase (AC) to exert toxicity. Other than CTX, Vibrio cholerae generates several toxins that are perilous to eukaryotic cells. Zonula occludens toxin (ZOT) causes tight junction disruption through protein kinase C-dependent actin polymerization. RTX toxin (RtxA) causes actin depolymerization by covalently cross-linking actin monomers into dimers, trimers, and higher multimers. Vibrio cholerae cytolysin (VCC) is an important pore-forming toxin. The assembly of VCC anion channels in cells cause vacuolization and lysis.

Exact source: hsa05110

Members (54):
- PLCG1 (phospholipase C gamma 1)
- MUC2 (mucin 2, oligomeric mucus/gel-forming)
- ATP6V0D2 (ATPase H+ transporting V0 subunit d2)
- PDIA4 (protein disulfide isomerase family A member 4)
- KCNQ1 (potassium voltage-gated channel subfamily Q member 1)
- ATP6V1G3 (ATPase H+ transporting V1 subunit G3)
- ATP6V1E1 (ATPase H+ transporting V1 subunit E1)
- ATP6V0A4 (ATPase H+ transporting V0 subunit a4)
- ATP6V1H (ATPase H+ transporting V1 subunit H)
- PRKX (protein kinase cAMP-dependent X-linked catalytic subunit)
- KDELR2 (KDEL endoplasmic reticulum protein retention receptor 2)
- ACTB (actin beta)
- ATP6V1E2 (ATPase H+ transporting V1 subunit E2)
- PLCG2 (phospholipase C gamma 2)
- ATP6V0C (ATPase H+ transporting V0 subunit c)
- ATP6V0A2 (ATPase H+ transporting V0 subunit a2)
- ATP6V1B2 (ATPase H+ transporting V1 subunit B2)
- ATP6V1G2 (ATPase H+ transporting V1 subunit G2)
- ATP6V0E2 (ATPase H+ transporting V0 subunit e2)
- KDELR3 (KDEL endoplasmic reticulum protein retention receptor 3)
- ATP6V1C2 (ATPase H+ transporting V1 subunit C2)
- ATP6V1B1 (ATPase H+ transporting V1 subunit B1)
- ACTG1 (actin gamma 1)
- GNAS (GNAS complex locus)
- CFTR (CF transmembrane conductance regulator)
- ERO1A (endoplasmic reticulum oxidoreductase 1 alpha)
- TJP1 (tight junction protein 1)
- ARF1 (ARF GTPase 1)
- TJP2 (tight junction protein 2)
- ATP6V1A (ATPase H+ transporting V1 subunit A)
- SEC61A1 (SEC61 translocon subunit alpha 1)
- PRKCG (protein kinase C gamma)
- SEC61A2 (SEC61 translocon subunit alpha 2)
- ADCY9 (adenylate cyclase 9)
- PRKCA (protein kinase C alpha)
- PRKACA (protein kinase cAMP-activated catalytic subunit alpha)
- ATP6V0A1 (ATPase H+ transporting V0 subunit a1)
- ATP6V1F (ATPase H+ transporting V1 subunit F)
- ATP6V0B (ATPase H+ transporting V0 subunit b)
- KDELR1 (KDEL endoplasmic reticulum protein retention receptor 1)
- PRKACB (protein kinase cAMP-activated catalytic subunit beta)
- PRKACG (protein kinase cAMP-activated catalytic subunit gamma)
- TCIRG1 (T cell immune regulator 1, ATPase H+ transporting V0 subunit a3)
- SEC61G (SEC61 translocon subunit gamma)
- ATP6V0D1 (ATPase H+ transporting V0 subunit d1)
- ATP6AP1 (ATPase H+ transporting accessory protein 1)
- ATP6V1D (ATPase H+ transporting V1 subunit D)
- PRKCB (protein kinase C beta)
- ATP6V0E1 (ATPase H+ transporting V0 subunit e1)
- SEC61B (SEC61 translocon subunit beta)
- ATP6V1C1 (ATPase H+ transporting V1 subunit C1)
- ADCY3 (adenylate cyclase 3)
- ATP6V1G1 (ATPase H+ transporting V1 subunit G1)
- SLC12A2 (solute carrier family 12 member 2)
